Organism: Homo sapiens
Source: DisGeNET, curated associations
Class: Disease or Syndrome

Associated genes (4):
- RAB3GAP1 (RAB3 GTPase activating protein catalytic subunit 1): score 0.80; CTD, GENOMICS_ENGLAND, ORPHANET; 5 papers
- RAB18 (RAB18, member RAS oncogene family): score 0.66; CTD, GENOMICS_ENGLAND, ORPHANET; 2 papers
- RAB3GAP2 (RAB3 GTPase activating non-catalytic protein subunit 2): score 0.65; CTD, GENOMICS_ENGLAND, ORPHANET; 1 papers
- TBC1D20 (TBC1 domain family member 20): score 0.52; CTD, ORPHANET; 1 papers

Disease: Warburg Sjo Fledelius syndrome
UMLS: C1838625
